Organism: Homo sapiens
Source: miEAA, miRBase Seed family mature

microRNAs (1):
- hsa-miR-183-5p

microRNA set: AUGGCAC
